Gene set: Oligosaccharyltransferase Complex A (GO:0160226)
Species: Homo sapiens
Database: Enrichr library GO Cellular Component 2026
Set type: genes annotated to a Gene Ontology cellular component
Resource: http://www.geneontology.org/

Genes (9):
- DAD1 (defender against cell death 1)
- DDOST (dolichyl-diphosphooligosaccharide--protein glycosyltransferase non-catalytic subunit)
- KRTCAP2 (keratinocyte associated protein 2)
- OST4 (oligosaccharyltransferase complex subunit 4, non-catalytic)
- OSTC (oligosaccharyltransferase complex non-catalytic subunit)
- RPN1 (ribophorin I)
- RPN2 (ribophorin II)
- STT3A (STT3 oligosaccharyltransferase complex catalytic subunit A)
- TMEM258 (transmembrane protein 258)
